Gene set: lamp2
Species: Homo sapiens
Database: Harmonizome dataset GeneRIF Biological Term Annotations
Description: lysosomal-associated membrane protein 2. The protein encoded by this gene is a member of a family of membrane glycoproteins. This glycoprotein provides selectins with carbohydrate ligands. It may play a role in tumor cell metastasis. It may also function in the protection, maintenance, and adhesion of the lysosome. Alternative splicing of this gene results in multiple transcript variants encoding distinct proteins. [provided by RefSeq, Jul 2008] (NCBI Entrez Gene Database, 3920)
Set type: biological term
Association: gene-biological term associations from literature-supported statements describing functions of genes
Measurement: association by literature curation

Genes (13):
- ATP6V1H (ATPase H+ transporting V1 subunit H)
- BLOC1S1 (biogenesis of lysosomal organelles complex 1 subunit 1)
- ATP6AP1 (ATPase H+ transporting accessory protein 1)
- PRKAG2 (protein kinase AMP-activated non-catalytic subunit gamma 2)
- STX3 (syntaxin 3)
- NKX2-5 (NK2 homeobox 5)
- NPC1 (NPC intracellular cholesterol transporter 1)
- CTSD (cathepsin D)
- FLOT1 (flotillin 1)
- LAMP1 (lysosome associated membrane protein 1)
- CXCL8 (C-X-C motif chemokine ligand 8)
- LAMP2 (lysosome associated membrane protein 2)
- AP3B1 (adaptor related protein complex 3 subunit beta 1)
